Gene list: Lobules IV-V, granular layer
Species: Mus musculus
Database: Enrichr library Allen Brain Atlas
Set type: genes expressed above or below the brain average in a brain structure
Resource: http://www.brain-map.org/

Up-regulated or higher (301):
A2m, Abcd3, Ablim1, Acot2, Acsbg1, Actl7b, Adgrg6, Aff1, Alpk2, Als2, Dao, Aph1b, Appl2, Arap1, Arhgap31, Arhgap5, Asph, Astn2, Atn1, Atp2a3, B3galnt2, B3gnt5, Bcar1, Bdkrb1, Btbd1,
Btg1, C1ORF21, C3ORF58, Cadm3, Calb2, Calhm2, Card6, Casq1, Casq2, Catsper1, Cbll1, Cbln1, Cbln3, Ccdc28b, CCL3L3, Cdc42bpa, Cdc42ep4, Cdh15, Cdkn1b, Celsr1, Cep120, Cep295nl, Cep72, Cep76, Chd7,
Cherp, Chml, Chn2, Chst8, Cnksr3, Cnr1, Cntln, Colec10, Coro2b, Creg1, CYP4F12, Cyth3, Dgkd, Dipk1c, Dkk4, Dnajc3, Dnm3, Dpf3, Dusp10, Dusp5, Ebf1, Efhb, Elovl2, En2, Erc1,
Exph5, Fam107a, Fam107b, Fam117a, Fam78b, Far2, Fem1c, Fgd3, Fgf7, Fmod, Foxk2, Foxp4, G6pdx, Gab2, Galnt13, Gbp2, Gdf10, Gipc2, Git2, Gjd4, Gli1, Gng13, Gng5, Gpr180, Gpr37l1,
Gpr63, Gprc5c, Gria4, Grid2, Grin2c, Grm1, Grm4, Gtpbp10, Hbegf, Hcn4, Hdac8, Hepacam, Hes3, Hif3a, Hipk2, Hk2, Hmmr, Homer3, Hopx, Hsd11b1, Htr1b, Hunk, Hydin, Dap, Icmt,
Ift140, Iglon5, Il16, Impdh1, Inpp5e, Ints11, Itgb1bp1, Itpripl2, Kcna6, Kcnc1, Kcnip1, Kcnk1, Kcnk10, Kcnn3, Kcnt1, KIAA1377, Kit, Kitl, Lcat, Lfng, Lgi4, Lgr4, Lhpp, Lhx1, Lingo3,
LOC100507656, Lrch1, Lrig1, Lrp8, Ltbp2, Ly75, Lypd4, Map3k14, Mapkbp1, Max, Mcc, Metrn, Mex3c, Mmp24, Mmp25, Mpeg1, Mpzl1, MRGPRX4, Mrpl9, Mtus1, Mybpc1, Mybpc3, Myorg, Nat8b-ps, Nek2,
Neurod1, Nexn, Nhlrc3, Nkain4, Npas3, Ntn1, Nwd1, Odf2, Opn3, Pals2, Pappa2, Paqr6, Pax6, Pcbp4, Pcdhga2, Pcdhgc3, Pcgf2, Pcp2, Pcsk6, Pdcl, Pde5a, Pdp2, Pepd, Phactr4, Phc2,
Pi16, Pim1, Pitpnm1, Pkd2l2, Pkp3, Plxdc1, Pogk, Polr3k, Ppfia1, Ppp6r2, Prag1, Prdm16, Prex2, Prkg1, Prpf38b, Prss57, Psd2, Pspc1, Ptch1, Ptpn13, Ptpn22, Ptprc, Ptprm, Ptprr, Ptprz1,
Pxk, Rab43, Rag2, Rcor2, Rdh11, Reln, Rfx4, Rgl3, Rims2, Rnf111, Rnf19b, Rprd1b, Rps6ka1, Selenom, Slc1a6, Slc20a2, Slc22a4, Slc25a18, Slc35c1, Slc35d1, Slc35e4, Slc41a3, Slc4a4, Slc9a3, Slc9a5,
Smad5, Smarcd2, Smg1, Sned1, Snrk, Snrnp200, Specc1, Spry3, Srpk3, St3gal2, Stap2, Stk17b, Strn3, Svil, Sybu, Syne1, Tacr2, Tbx3, Tcp11x2, Tex261, Tfap2e, Tfcp2l1, Them4, Timp4, Tjp2,
Tmem109, Tmem41a, Tnc, Tril, Trpc3, Tspan11, Tst, Ttll5, Uap1l1, Unc13d, Vim, Wfdc5, Wiz, Wnt3, Zbtb44, Zbtb46, Zfp219, Zfp687, Zfp787, Zfpm2, Zic1, Zic2, Zic4, ZNF175, ZNF616,
ZNF799

Down-regulated or lower (300):
Gtf3c5, Usp11, Sntg1, Fads3, Nrsn1, Erh, Mns1, Galns, Itga10, Rgs4, Pcyox1, Rps6ka4, Zdhhc20, Pfn2, Cdh8, Uckl1, Lrp3, Tbc1d14, Kdm4b, Ntpcr, Bend5, Pdlim7, Sod1, Cab39l, S100pbp,
Terf1, Cox7a2, Necab2, Galntl6, Cd1d1, Ephb6, Rabepk, Rpl35a, Inpp5f, Wsb1, Pcsk1n, Hectd2, Fabp3, Ylpm1, Coro1c, Rpl5, Eeig1, Ndufb9, Tyw2, Mybbp1a, Cog2, Noc3l, Hook2, Enah, Tdrd7,
Evi2b, Cdk9, Resp18, Hk1, Apc, Erbb4, Fabp5, Syn1, Ncs1, Get3, Lime1, Uchl1, Cntn1, Zfp410, Gabrb1, Dnajc8, Fto, Robo1, Oscp1, Rps24, Sema6a, Rpl8, Slc22a17, Thoc3, Naca,
Lancl2, Shoc2, Vps11, Stard3nl, Ccdc81, Hsd17b13, Adck5, Sema5a, Eipr1, Memo1, Aff3, Gga2, Evl, Homer2, Ralyl, Sgsm1, Cstf2, Tsc22d1, Gng11, Gng2, KIAA0895, Arhgdig, Mcrip2, Rpl37a, Pcdh11x,
Rimbp2, Bbox1, Capn7, Gabrg3, Tcea2, Prkar1b, Atl1, Olfm2, Rhob, Atp8b2, Cdkn2c, Slc25a11, Asphd2, Rps25, Mest, Eid3, Angel2, Stxbp6, Arhgdia, Smurf1, Rps23, Tmem179, Kcnt2, Vgf, Phka2,
Dbnl, Ids, Rtn3, Ddx39a, Oprl1, Rbm6, Coro2a, Mc4r, Dynll1, Lmna, Trappc6b, Nrp2, Mrm2, Pak3, Rps16, Csmd3, Gnb2, Chrm3, Kcnv2, Eml2, Rab9, Fscn1, Exosc2, Ssh3, Cox4i1,
Arf5, Rgs11, Cyp51, Far1, Csnk1e, Rps19, Zfp366, Pnoc, Atg16l2, Myh11, Begain, Slc6a7, Ssbp4, Tsr2, Marcksl1, Adck1, Vill, Nol12, Hdac3, KIAA1024L, Htr2a, Chga, Rexo2, Tor1aip2, Nsfl1c,
Mmachc, Tsen34, Ddhd1, F8, Dscam, Nsun2, Bscl2, Pllp, Klhdc8a, Ppfia3, Snapc1, B3galnt1, FAM127C, Cdo1, Rpl7a, Mycbp2, Col6a2, Carmil3, Wdr1, Tor1aip1, Prmt1, Tuba1b, Psma7, Myl6, Nol3,
Ap2m1, Tubb2a, Ctnnbip1, Ttc3, Rps21, Gabra3, Amfr, Gpc1, Swi5, Pld3, Csnk1g2, Mrps5, Cd200, Rpl27a, Prickle2, Bag2, Dnajc13, Iscu, Sec61a2, Snca, Hprt1, Actl6b, Lta4h, Txndc5, Reep5,
Gramd1a, Dnajb12, Vsnl1, Cox7a2l, Mfsd6, Fbxl2, Nxf1, Tfcp2, Nudc, Rps28, Add1, N4bp2l1, Zdbf2, Arpc1a, Dhx30, Megf8, C21ORF59, Aplp1, Ankrd10, Fbxw2, Bcl2l2, Klhl21, Entpd6, Mtif2, C15ORF57,
Pde4a, Slc1a1, Stmn1, Rcan2, Agpat4, Wdr47, Aspdh, Pam, Tceal6, Rpl6, Syngr3, Dusp26, Fam98c, Thap4, Ankrd46, Rps15, Clcf1, Drc3, Tro, Ftsj3, Cspg5, Tceal9, Caskin2, Cacna1b, Gimap8,
Rps7, Flot2, Crtac1, Rab27b, HMP19, Hnrnpd, Nfx1, Atg4a, Ptgr2, Slc25a12, Fdps, Btrc, Pgrmc1, Cmas, Trpc5, Fdft1, Scarb2, Nipal3, Herc2, Pip4k2a, Vwa5b2, Urgcp, Rpl23, Dkk3, Bmpr2
